Organism: Gallus gallus
Source: Gene Ontology annotations
Aspect: molecular function
Evidence codes: IBA biological aspect of ancestor; IEA electronic annotation

Genes annotated directly (1):
- PAH: enables, IEA; IBA

GO term: phenylalanine 4-monooxygenase activity
Catalysis of the reaction: L-phenylalanine + tetrahydrobiopterin + O2 = L-tyrosine + 4-alpha-hydroxytetrahydrobiopterin.
Identifier: GO:0004505
Synonyms: phenylalanine hydroxylase activity
Parent terms: is a oxidoreductase activity, acting on paired donors, with incorporation or reduction of molecular oxygen, reduced pteridine as one donor, and incorporation of one atom of oxygen
